# Fibroblast, Stomach, Gastric cancer

Organism: Homo sapiens
Source: CellMarker 2.0
Tissue: Stomach
Condition: Gastric cancer

Marker genes (21):
- CAV1 (caveolin 1): experiment (PMID 32685004)
- THY1 (Thy-1 cell surface antigen): experiment (PMID 32685004)
- S100A4 (S100 calcium binding protein A4): experiment (PMID 32685004)
- POSTN (periostin): experiment (PMID 32685004)
- ISLR (immunoglobulin superfamily containing leucine rich repeat): experiment (PMID 32685004)
- PDPN (podoplanin): experiment (PMID 32685004)
- COL6A1 (collagen type VI alpha 1 chain): experiment (PMID 32685004)
- COL1A1 (collagen type I alpha 1 chain): experiment (PMID 32685004)
- ACTA2 (actin alpha 2, smooth muscle): experiment (PMID 32685004)
- COL3A1 (collagen type III alpha 1 chain): experiment (PMID 32685004)
- PDGFRA (platelet derived growth factor receptor alpha): experiment (PMID 32685004)
- MGST1 (microsomal glutathione S-transferase 1): experiment (PMID 32685004)
- CXCL14 (C-X-C motif chemokine ligand 14): experiment (PMID 32685004)
- SPARC (secreted protein acidic and cysteine rich): experiment (PMID 32685004)
- ITGB1 (integrin subunit beta 1): experiment (PMID 32685004)
- COL1A2 (collagen type I alpha 2 chain): experiment (PMID 32685004)
- VIM (vimentin): experiment (PMID 32685004)
- LUM (lumican): experiment (PMID 32685004)
- COL6A2 (collagen type VI alpha 2 chain): experiment (PMID 32685004)
- DCN (decorin): experiment (PMID 32685004)
- PDGFRB (platelet derived growth factor receptor beta): experiment (PMID 32685004)

Cell Ontology: CL:0000057
Papers: Nuclear MYH9-induced CTNNB1 transcription, targeted by staurosporin, promotes gastric cancer cell anoikis resistance and metastasis. Theranostics 2020 (PMID 32685004)
